Cell junctions
Homo sapiens, Harmonizome dataset CM4AI U2OS Cell Map Protein Localization Assemblies

Set type: biological term
Association: protein-biological term associations from integrated AP-MS interactions and IF imaging
Measurement: association by data aggregation

Genes (22):
- AFDN (afadin, adherens junction formation factor)
- SAMD4A (sterile alpha motif domain containing 4A)
- TMEM186 (transmembrane protein 186)
- CADM1 (cell adhesion molecule 1)
- SNX7 (sorting nexin 7)
- TJP1 (tight junction protein 1)
- ELOC (elongin C)
- CNKSR3 (CNKSR family member 3)
- EVA1B (eva-1 homolog B)
- HOXD4 (homeobox D4)
- NECTIN3 (nectin cell adhesion molecule 3)
- PURG (purine rich element binding protein G)
- SSX2IP (SSX family member 2 interacting protein)
- METTL9 (methyltransferase 9, His-X-His N1(pi)-histidine)
- DDR1 (discoidin domain receptor tyrosine kinase 1)
- COLEC12 (collectin subfamily member 12)
- CDK5 (cyclin dependent kinase 5)
- SCAMP1 (secretory carrier membrane protein 1)
- IL13RA2 (interleukin 13 receptor subunit alpha 2)
- DDB2 (damage specific DNA binding protein 2)
- PRKCI (protein kinase C iota)
- VPS13B (vacuolar protein sorting 13 homolog B)
